GO term: UDP-xylosyltransferase activity
Species: Rattus norvegicus
Database: Gene Ontology annotations
Description: Catalysis of the transfer of a xylosyl group from UDP-xylose to an acceptor molecule.
Identifier: GO:0035252
Parent terms: is a UDP-glycosyltransferase activity; is a xylosyltransferase activity
Child terms with annotated genes: protein xylosyltransferase activity (2); ribitol beta-1,4-xylosyltransferase activity (1); xylosyl alpha-1,3-xylosyltransferase activity (1); EGF-domain serine xylosyltransferase activity (3); UDP-D-xylose:beta-D-glucoside alpha-1,3-D-xylosyltransferase activity (2)
Aspect: molecular function
Evidence codes: IBA biological aspect of ancestor; IEA electronic annotation; ISO sequence orthology; ISS sequence or structural similarity

Genes annotated directly (7):
- Poglut2 (protein O-glucosyltransferase 2): enables, ISO
- Gxylt2 (glucoside xylosyltransferase 2): enables, IBA; IEA; ISO
- Poglut1 (protein O-glucosyltransferase 1): enables, ISS; IBA; ISO
- Gxylt1 (glucoside xylosyltransferase 1): enables, ISS; IBA; IEA; ISO
- Poglut3 (protein O-glucosyltransferase 3): enables, ISS; IEA; ISO
- Xxylt1 (xyloside xylosyltransferase 1): enables, IEA; ISO
- Ugt3a1 (UDP glycosyltransferase family 3 member A1): enables, IEA

Further genes annotated to more specific terms (3):
- Xylt2 (xylosyltransferase 2)
- Rxylt1 (ribitol xylosyltransferase 1)
- Xylt1 (xylosyltransferase 1)
